Disease: Alzheimer's disease 4
Species: Homo sapiens
Database: Alliance of Genome Resources disease annotations
Description: An Alzheimer's disease that has material basis in a mutation in the presenilin-2 gene (PSEN2) on chromosome 1q42.
Identifier: DOID:0110040
Synonyms: AD4; Alzheimer's disease 4, early onset; Alzheimer's disease type 4; Alzheimer disease 4; Alzheimer disease, familial, 4; Alzheimer disease, familial4
Parent terms: is a autosomal dominant disease; is a Alzheimer's disease
Evidence codes: IAGP association of genotype and phenotype

Associated genes (1):
- PSEN2 (presenilin 2): implicated, IAGP
